Organism: Escherichia coli K-12 MG1655
Source: iModulonDB, dataset precise815
Method: independent component analysis of an RNA expression compendium
Expression variance explained: 0.19%

Member genes:
- gcl (b0507): glyoxylate carboligase [Function unknown]
- rlmA (b1822): 23S rRNA m(1)G745 methyltransferase [Translation, ribosomal structure and biogenesis]
- cspC (b1823): stress protein, member of the CspA family [Transcription]
- yobF (b1824): DUF2527 domain-containing protein YobF [Function unknown]
- yebO (b1825): uncharacterized protein YebO [Function unknown]
- mgrB (b1826): PhoQ kinase inhibitor [Function unknown]
- yobH (b4536): protein YobH [Function unknown]
- kdgR (b1827): DNA-binding transcriptional repressor KdgR [Transcription]
- htpX (b1829): zinc dependent endoprotease [Post-translational modification, protein turnover,and chaperones]
- prc (b1830): tail-specific protease [Cell wall/membrane/envelope biogenesis]
- proQ (b1831): RNA chaperone ProQ [Signal transduction mechanisms]
- msrC (b1832): free methionine-(R)-sulfoxide reductase [Signal transduction mechanisms]
- yebS (b1833): intermembrane transport protein YebS [Function unknown]
- yebT (b1834): intermembrane transport protein YebT [Secondary metabolites biosynthesis, transport, and catabolism]
- rsmF (b1835): 16S rRNA m(5)C1407 methyltransferase [Translation, ribosomal structure and biogenesis]
- yebV (b1836): protein YebV [Function unknown]
- yebW (b1837): protein YebW [Function unknown]
- pphA (b1838): phosphoprotein phosphatase 1 [Signal transduction mechanisms]
- yebY (b1839): DUF2511 domain-containing protein YebY [Function unknown]
- yebZ (b1840): putative inner membrane protein [Inorganic ion transport and metabolism]
- yobA (b1841): CopC domain-containing protein [Function unknown]
- holE (b1842): DNA polymerase III subunit theta [Replication, recombination and repair]
- yobB (b1843): putative carbon-nitrogen hydrolase family protein YobB [Function unknown]
- exoX (b1844): exonuclease X [Replication, recombination and repair]
- ptrB (b1845): oligopeptidase B [Amino acid transport and metabolism]
- yebE (b1846): conserved inner membrane protein YebE [Function unknown]
- yebF (b1847): secreted protein YebF [Function unknown]
- yebG (b1848): DNA damage-inducible protein YebG [Function unknown]
- purT (b1849): phosphoribosylglycinamide formyltransferase 2 [Nucleotide transport and metabolism]
- eda (b1850): KHG/KDPG aldolase [Carbohydrate transport and metabolism]
- edd (b1851): phosphogluconate dehydratase [Amino acid transport and metabolism]
- zwf (b1852): NADP(+)-dependent glucose-6-phosphate dehydrogenase [Nucleotide transport and metabolism]
- yebK (b1853): DNA-binding transcriptional repressor YebK [Transcription]
- pykA (b1854): pyruvate kinase II [Nucleotide transport and metabolism]
- lpxM (b1855): myristoyl-acyl carrier protein-dependent acyltransferase [Cell wall/membrane/envelope biogenesis]
- mepM (b1856): peptidoglycan DD-endopeptidase MepM [Cell wall/membrane/envelope biogenesis]
- kduD (b2842): putative 2-keto-3-deoxy-D-gluconate dehydrogenase [Lipid transport and metabolism]
- kduI (b2843): 5-dehydro-4-deoxy-D-glucuronate isomerase [Carbohydrate transport and metabolism]
- kdgK (b3526): 2-dehydro-3-deoxygluconokinase [Carbohydrate transport and metabolism]
- kdgT (b3909): 2-dehydro-3-deoxy-D-gluconate:H(+) symporter [Intracellular trafficking, secretion, and vesicular transport]
- yiiM (b3910): 2-amino-6-N-hydroxylaminopurine resistance protein [Function unknown]

iModulon: PAL Del-1 iModulon
Category: Unknown
